GO term: snRNA processing
Species: Macaca mulatta
Database: Gene Ontology annotations
Description: Any process involved in the conversion of a primary small nuclear RNA (snRNA) transcript into a mature snRNA molecule. The primary function of snRNAs is processing pre-messenger RNA in the nucleus. They have also been shown to aid in the regulation of transcription factors (7SK RNA) or RNA polymerase II (B2 RNA), and maintaining the telomeres.
Identifier: GO:0016180
Synonyms: snRNA maturation; snRNA production
Parent terms: is a RNA processing; is a snRNA metabolic process
Child terms with annotated genes: snRNA 3'-end processing (23); snRNA modification (7)
Aspect: biological process
Evidence codes: IBA biological aspect of ancestor; IEA electronic annotation

Genes annotated directly (2):
- INTS10 (integrator complex subunit 10): involved in, IEA; IBA
- INTS11 (integrator complex subunit 11): involved in, IEA; IBA

Genes annotated directly: involved in, IEA (14):
- FTO (FTO alpha-ketoglutarate dependent dioxygenase)
- INTS1 (integrator complex subunit 1)
- INTS12 (integrator complex subunit 12)
- INTS13 (integrator complex subunit 13)
- INTS14 (integrator complex subunit 14)
- INTS2 (integrator complex subunit 2)
- INTS3 (integrator complex subunit 3)
- INTS4 (integrator complex subunit 4)
- INTS5 (integrator complex subunit 5)
- INTS6 (integrator complex subunit 6)
- INTS7 (integrator complex subunit 7)
- INTS8 (integrator complex subunit 8)
- INTS9 (integrator complex subunit 9)
- TUT1 (terminal uridylyl transferase 1, U6 snRNA-specific)

Further genes annotated to more specific terms (18):
EXOSC4 USB1 EXOSC2 EXOSC7 TOE1 MEPCE METTL16 SAGE1 DKC1 EXOSC8 EXOSC9 EXOSC3 LARP7 EXOSC5 NOP10 METTL4 INTS6L NHP2
